# DUBm complex

Organism: Macaca mulatta
Source: Gene Ontology annotations
Aspect: cellular component
Evidence codes: IBA biological aspect of ancestor; IEA electronic annotation

A protein complex that forms part of SAGA-type complexes SAGA and SLIK, and mediates deubiquitination of histone H2B. In S. cerevisiae, the DUBm consists of the proteins Ubp8p, Sgf11p, Sus1p, and Sgf73p.

Genes annotated directly (2):
- ATXN7L3 (ataxin 7 like 3): part of, IEA; IBA
- ENY2 (ENY2 transcription and export complex 2 subunit): part of, IEA; IBA

Identifier: GO:0071819
Synonyms: deubiquitinating module; deubiquitination module
Parent terms: is a nuclear protein-containing complex
